Disease: congenital afibrinogenemia
Species: Homo sapiens
Database: GenCC gene-disease validity submissions
Identifier: MONDO:0008737

Genes (3):
- FGA (fibrinogen alpha chain): definitive (autosomal recessive, Ambry Genetics); strong (autosomal recessive, Labcorp Genetics (formerly Invitae)) PMID:10891444 PMID:11354637; supportive (autosomal recessive, Orphanet) PMID:11460507 PMID:17295221
- FGB (fibrinogen beta chain): strong (autosomal recessive, Labcorp Genetics (formerly Invitae)) PMID:23852822; supportive (autosomal recessive, Orphanet) PMID:11460507 PMID:17295221
- FGG (fibrinogen gamma chain): strong (autosomal recessive, Labcorp Genetics (formerly Invitae)) PMID:23852822; supportive (autosomal recessive, Orphanet) PMID:11460507 PMID:17295221
